# TP53 (tumor protein p53)

Organism: Homo sapiens
Source: ChEA3 tissue library, lung
Content: genes co-expressed with the factor in samples of this tissue

Co-expressed genes (300):
GAGE2A, GAGE12F, GAGE12G, HNRNPUL1, TDRD12, TWF1, IRAK1, NCAPD2, SOX12, FOXM1, EIF5A, NACC1, LRRC20, MGAT4B, ZNF488, EIF4H, AHCY, KEAP1, RAB15, U2AF2, CDC42BPB, PANX2, CLUH, H2AB3, USP5,
G6PD, ACTN4, LLGL1, KRT7, PELP1, RP5-878I13.2, LARP1, TRAF7, OR1F1, LMNB2, TKT, AP1S1, RAVER1, CARM1, FBXL19, PRPF8, GSK3A, PPP6R1, TRAF3, PABPC4, RPUSD1, TMEM184B, ELF4, LASP1, TARS1,
SOX15, FZD2, AHSA1, WNT7B, LRRC59, DLST, WWC1, TLE1, RBM42, MBOAT7, TRIM16L, TTLL12, LIN28B, ABTB2, PTBP1, AKT1S1, ZNF787, JPH2, CBX1, SENP3, GAGE1, RP11-411B10.5, CIZ1, ISOC2, KLK5,
PAK4, KPNB1, DBNDD1, SCAF1, NR0B1, PSAT1, NLRP2, PCNX3, ZNF865, HNRNPL, SLC16A13, CHMP1A, NLGN2, TRIM16, GPC1, DAG1, VGLL1, HTR1D, ZNF768, MICALL1, TMEM250, TOR4A, JPT2, YWHAG, STRAP,
GIPC1, YKT6, FAM131C, UBA2, MEGF8, MICB, ZC3H18, YBX1, HKDC1, TRIM28, SUPT5H, PSMD2, ATXN2L, PIK3R2, MAL, PM20D2, CHST3, PRR11, NR2F6, ASF1B, GEMIN4, TSPAN17, GNPDA1, ZNF777, SAMD4B,
HSP90AA1, SBK3, RNF40, USP22, KIF3C, TARBP2, KRT80, CTDNEP1, GLE1, GREP1, BCAN, F2RL1, CTXN1, CEP55, TPX2, MTFR1, FSCN1, DVL2, PLK1, KHSRP, UGT1A3, NONO, DOCK3, SLC25A10, EIF4G1,
SLC35F3, HMGA1, SLC4A2, HNRNPA1P33, MEX3D, REPIN1, CLPTM1, PPM1G, C1QTNF6, RABL6, MCM7, RP11-415I12.2, TPRN, MAP2K2, BCL9L, NELFB, FXR2, SACK1G, CAPN1, ANKRD2, ARPC1A, TOP3A, UBE2Z, PES1, AREL1,
OSR2, SLC2A4RG, PRR15, IGF2BP1, KRT18, TCOF1, RPLP0, NKX2-6, HDAC1, MISP, MCM2, DHFR, POMT2, PTGES, SMCR8, FLII, LRRC42, ZMYND19, NPM1, KRT13, AIFM1, AIFM2, FTLP12, MAZ, HNRNPUL2-BSCL2,
CNOT3, KRT8, EMD, MAFG, PRPF19, HMMR, PKN1, CDK1, ZNF598, TSR1, HCFC1, CDC25A, HDLBP, SOHLH2, SCD, MRPS35, HMGA1P5, ANKIB1, NAT2, EEIG1, MLST8, SLC6A9, SHMT1, PEX5, PTMS,
MAP3K10, CHAF1A, TOMM40, RCC1L, CD2BP2, DYNC1H1, KLF16, TBC1D10B, PTPA, CKAP5, ERF, RPS6KA4, CUL4B, ATIC, FBL, RP4-740C4.5, COASY, CDCA5, SMPD4, PRR22, EEF2, ATP5MF-PTCD1, PKP2, INA, INHBB,
FAF2, ELOBP2, RFWD3, NABP2, ZNF628, MAGEA6, POFUT1, TTK, CCT5, ANKRD52, OCRL, FAHD2P1, LIMK1, CENPB, SACK1H, GPR78, AXIN1, EPN1, NME1-NME2, EFTUD2, MLF2, RPSA, XRCC3, KIF4A, RP11-101E3.5,
RHPN2, TRMT61A, EEF1A1, KIF20A, DLG5, MEIS3P1, AMH, GTSE1, SP6, KIF11, CDC25C, RP11-281P11.1, SETD1A, SRXN1, GJD3, MAPKAP1, MYBL2, TAF6, KLK6, NKX6-1, TFG, ZFPM1, RNF167, RUMY2, GATAD2A
